Organism: Homo sapiens
Source: Alliance of Genome Resources disease annotations
Evidence codes: IAGP association of genotype and phenotype; IEA electronic annotation

Associated genes (10):
- AHI1 (Abelson helper integration site 1): implicated via orthology, IEA based on ahi1 (Dre)
- INPP5E (inositol polyphosphate-5-phosphatase E): implicated, IAGP PMID:23386033 | implicated via orthology, IEA based on inpp5e (Dre)
- CC2D2A (coiled-coil and C2 domain containing 2A): implicated via orthology, IEA based on cc2d2a (Dre)
- ARL13A (ARF like GTPase 13A): implicated via orthology, IEA based on arl-13 (Cel)
- TMEM237 (transmembrane protein 237): implicated via orthology, IEA based on jbts-14 (Cel) | implicated, IAGP PMID:22152675
- ARL13B (ARF like GTPase 13B): implicated via orthology, IEA based on arl-13 (Cel)
- B9D2 (B9 domain containing 2): implicated via orthology, IEA based on mksr-2 (Cel)
- ZIC1 (Zic family zinc finger 1): implicated via orthology, IEA based on Zic1 (Mmu)
- TMEM216 (transmembrane protein 216): implicated, IAGP PMID:20512146
- TOGARAM1 (TOG array regulator of axonemal microtubules 1): implicated via orthology, IEA based on togaram1 (Dre) | implicated, IAGP

Associated genes: implicated, IAGP (5):
- ARL3 (ARF like GTPase 3)
- FAM149B1 (family with sequence similarity 149 member B1)
- IFT74 (intraflagellar transport 74)
- KIAA0753 (KIAA0753)
- TMEM218 (transmembrane protein 218)

Further genes annotated to more specific terms (26):
- ARMC9 (armadillo repeat containing 9)
- B9D1 (B9 domain containing 1)
- CEP104 (centrosomal protein 104)
- CEP120 (centrosomal protein 120)
- CEP290 (centrosomal protein 290)
- CEP41 (centrosomal protein 41)
- CPLANE1 (ciliogenesis and planar polarity effector complex subunit 1)
- CSPP1 (centrosome and spindle pole associated protein 1)
- KATNIP (katanin interacting protein)
- KIAA0586 (KIAA0586)
- MKS1 (MKS transition zone complex subunit 1)
- NPHP1 (nephrocystin 1)
- NPHP4 (nephrocystin 4)
- OFD1 (OFD1 centriole and centriolar satellite protein)
- PDE6D (phosphodiesterase 6D)
- PIBF1 (progesterone immunomodulatory binding factor 1)
- RPGRIP1L (RPGRIP1 like)
- SUFU (SUFU negative regulator of hedgehog signaling)
- TCTN1 (tectonic family member 1)
- TCTN2 (tectonic family member 2)
- TCTN3 (tectonic family member 3)
- TMEM138 (transmembrane protein 138)
- TMEM231 (transmembrane protein 231)
- TMEM67 (transmembrane protein 67)
- TTC21B (tetratricopeptide repeat domain 21B)
- ZNF423 (zinc finger protein 423)

Disease: Joubert syndrome
A ciliopathy that is characterized by congenital malformation of the brainstem and agenesis or hypoplasia of the cerebellar vermis leading to an abnormal respiratory pattern, nystagmus, hypotonia, ataxia, and delay in achieving motor milestones.
Identifier: DOID:0050777
Synonyms: JBTS; Joubert syndrome and related disorders
Parent terms: is a ciliopathy; is a cerebellar disease
Child terms with annotated genes: Joubert syndrome with orofaciodigital defect (1); Meckel syndrome 10 (1); Joubert syndrome 30 (1); Joubert syndrome 31 (1); Joubert syndrome 32 (1); Joubert syndrome 33 (1); Joubert syndrome 1 (1); Joubert syndrome 10 (1); Joubert syndrome 13 (1); Joubert syndrome 14 (1); Joubert syndrome 15 (1); Joubert Syndrome 16 (1); Joubert Syndrome 17 (1); Joubert Syndrome 18 (1); Joubert Syndrome 2 (1); Joubert syndrome 20 (1); Joubert syndrome 21 (1); Joubert syndrome 22 (1); Joubert syndrome 23 (1); Joubert syndrome 24 (1); Joubert syndrome 25 (1); Joubert Syndrome 26 (1); Joubert Syndrome 27 (1); Joubert Syndrome 28 (1); Joubert syndrome 3 (1); Joubert syndrome 4 (3); Joubert syndrome 5 (1); Joubert syndrome 6 (1); Joubert syndrome 7 (1); Joubert syndrome 8 (1); Joubert syndrome 9 (1); nephronophthisis 12 (1); nephronophthisis 14 (1)
